lens development in camera-type eye
Rattus norvegicus, Gene Ontology annotations

The process whose specific outcome is the progression of the lens over time, from its formation to the mature structure. The lens is a transparent structure in the eye through which light is focused onto the retina. An example of this process is found in Mus musculus.

Identifier: GO:0002088
Synonyms: lens development; lens development in camera-style eye
Parent terms: is a animal gross anatomical part developmental process; part of camera-type eye development
Child terms with annotated genes: lens morphogenesis in camera-type eye (28); lens fiber cell differentiation (31)
Aspect: biological process
Evidence codes: IBA biological aspect of ancestor; IEA electronic annotation; IEP expression pattern; ISO sequence orthology; ISS sequence or structural similarity

Genes annotated directly (21):
- Casp6 (caspase 6): involved in, IEP PMID:15161922
- Cdk2 (cyclin dependent kinase 2): involved in, IEP PMID:10620399
- Cdk4 (cyclin-dependent kinase 4): involved in, IEP PMID:10620399
- Cryaa (crystallin, alpha A): acts upstream of or within, ISO | involved in, IEP PMID:8187157; IBA; IEA
- Cryba1 (crystallin, beta A1): involved in, IEP PMID:2753045; IBA
- Cryba2 (crystallin, beta A2): acts upstream of or within, ISO | involved in, IBA
- Cryga (crystallin, gamma A): acts upstream of or within, ISO | involved in, IEP PMID:2338125; IBA; IEA
- Crygb (crystallin, gamma B): acts upstream of or within, ISO | involved in, IEP PMID:2338125; IBA; IEA
- Crygc (crystallin, gamma C): involved in, IEP PMID:2338125; IBA; IEA
- Crygd (crystallin, gamma D): acts upstream of or within, ISO | involved in, IEP PMID:2338125; IBA; IEA
- Cryge (crystallin, gamma E): involved in, IEP PMID:2338125; IBA; IEA
- Crygf (crystallin, gamma F): involved in, IEP PMID:2338125; IBA; IEA
- Crygs (crystallin, gamma S): acts upstream of or within, ISO | involved in, IBA; IEA
- Fat1 (FAT atypical cadherin 1): involved in, ISO
- Foxe3 (forkhead box E3): involved in, ISS; IEA; ISO; ISS PMID:17064680
- Med1 (mediator complex subunit 1): involved in, ISS; IEA; ISO
- Pitx3 (paired-like homeodomain 3): involved in, ISS; IEA; ISO
- Prox1 (prospero homeobox 1): involved in, IEA; ISO
- Six3 (SIX homeobox 3): involved in, ISO
- Ski (Ski proto-oncogene): involved in, IEA
- Skil (SKI-like proto-oncogene): involved in, IEA

Genes annotated directly: acts upstream of or within, ISO (24):
- Adamts9 (ADAM metallopeptidase with thrombospondin type 1 motif, 9)
- Birc7 (baculoviral IAP repeat-containing 7)
- Cdon (cell adhesion associated, oncogene regulated)
- Cryab (crystallin, alpha B)
- Ctns (cystinosin, lysosomal cystine transporter)
- Dlg1 (discs large MAGUK scaffold protein 1)
- Frs2 (fibroblast growth factor receptor substrate 2)
- Gata3 (GATA binding protein 3)
- Gja1 (gap junction protein, alpha 1)
- Gja8 (gap junction protein, alpha 8)
- Gje1 (gap junction protein, epsilon 1)
- Lim2 (lens intrinsic membrane protein 2)
- Maf (MAF bZIP transcription factor)
- Mip (major intrinsic protein of lens fiber)
- Ndp (norrin cystine knot growth factor NDP)
- Pax6 (paired box 6)
- Pds5a (PDS5 cohesin associated factor A)
- Pds5b (PDS5 cohesin associated factor B)
- Six5 (SIX homeobox 5)
- Slitrk6 (SLIT and NTRK-like family, member 6)
- Tbc1d20 (TBC1 domain family, member 20)
- Tbc1d32 (TBC1 domain family, member 32)
- Tgfbr1 (transforming growth factor, beta receptor 1)
- Tgfbr2 (transforming growth factor, beta receptor 2)

Genes annotated directly: involved in, IBA (6):
- Crybg3 (crystallin beta-gamma domain containing 3)
- Crybb1 (crystallin, beta B1)
- Crybb3 (crystallin, beta B3)
- Crygn (crystallin, gamma N)
- Crybb2 (crystallin, beta B2)
- Cryba4 (crystallin, beta A4)

Further genes annotated to more specific terms (36):
Abi2, Atf4, Bcar3, Bfsp1, Bfsp2, Bmp4, Cited2, Ctnnb1, Epha2, Fgfr2, Fgfr3, Fzr1, Hipk1, Hipk2, Kdm5b, Lctl, Meis1, Nectin1, Nectin3, Nf2, Ntrk3, Plaat1, Plaat3, Pou2f1, Prox2,
Slc7a11, Smad3, Smarca4, Sox1, Sox11, Sox2, Tdrd7, Tfap2a, Tgfb1, Tmod1, Vim
